Organism: Mus musculus
Source: Rat Genome Database disease ontology annotations
Evidence codes: IAGP association of genotype and phenotype; IMP mutant phenotype; ISO sequence orthology

Genes annotated directly (54):
- Mir128-1 (microRNA 128-1): ISO from CTD PMID:29429387
- Nrtn (neurturin): ISO PMID:9700200
- Ece1 (endothelin converting enzyme 1): ISO from ClinVar; ISO from CTD PMID:9915973
- Pigo (phosphatidylinositol glycan anchor biosynthesis, class O): ISO from ClinVar PMID:25741868
- Ache (acetylcholinesterase): ISO PMID:21991983
- Ogt (O-linked N-acetylglucosamine (GlcNAc) transferase (UDP-N-acetylglucosamine:polypeptide-N-acetylglucosaminyl transferase)): ISO from ClinVar PMID:25741868
- Crebbp (CREB binding protein): ISO from ClinVar PMID:25741868
- Ngfr (nerve growth factor receptor (TNFR superfamily, member 16)): ISO PMID:7807351
- Vdr (vitamin D (1,25-dihydroxyvitamin D3) receptor): ISO from ClinVar PMID:25741868
- Cd14 (CD14 antigen): ISO PMID:15117676
- Hdac8 (histone deacetylase 8): ISO PMID:16771768
- Pacs1 (phosphofurin acidic cluster sorting protein 1): ISO from ClinVar PMID:28492532
- Mir206 (microRNA 206): ISO from CTD PMID:25792468
- Utp25 (UTP25 small subunit processome component): ISO from CTD PMID:25007945
- Nrg1 (neuregulin 1): ISO from CTD PMID:22974608
- Sema3d (sema domain, immunoglobulin domain (Ig), short basic domain, secreted, (semaphorin) 3D): ISO from ClinVar PMID:25741868
- Mir218-1 (microRNA 218-1): ISO from CTD PMID:25786906
- Gstm1 (glutathione S-transferase, mu 1): susceptibility, ISO PMID:20661602
- Nrp2 (neuropilin 2): ISO from ClinVar PMID:25741868
- Ikbkb (inhibitor of kappaB kinase beta): ISO from ClinVar PMID:28492532
- Ptpn4 (protein tyrosine phosphatase, non-receptor type 4): ISO from ClinVar PMID:25741868
- Ntrk1 (neurotrophic tyrosine kinase, receptor, type 1): ISO from ClinVar PMID:25741868; ISO PMID:8943115
- Serpinf1 (serine (or cysteine) peptidase inhibitor, clade F, member 1): ISO from ClinVar PMID:25741868
- Ret (ret proto-oncogene): IAGP from MouseDO; ISO from OMIM; ISO from ClinVar PMID:10024437; 36 more
- Gli3 (GLI-Kruppel family member GLI3): ISO from ClinVar PMID:25741868
- Edn3 (endothelin 3): IAGP from MouseDO; ISO from ClinVar PMID:14633923; ISO from CTD PMID:8630502; 1 more | susceptibility, ISO from OMIM
- Slc2a1 (solute carrier family 2 (facilitated glucose transporter), member 1): ISO PMID:10975929
- Stx1a (syntaxin 1A (brain)): ISO PMID:11345516
- Ihh (Indian hedgehog): IAGP from MouseDO; ISO from ClinVar PMID:25741868
- Shh (sonic hedgehog signaling molecule): ISO PMID:20972907
- Mir195a (microRNA 195a): ISO from CTD PMID:25007945
- Gdnf (glial cell line derived neurotrophic factor): IAGP from MouseDO; ISO from ClinVar PMID:10917288; ISO from CTD PMID:8896568 | susceptibility, ISO from OMIM
- Ocrl (OCRL, inositol polyphosphate-5-phosphatase): ISO from ClinVar PMID:19390221
- Ep300 (E1A binding protein p300): ISO from ClinVar PMID:25741868
- Gstt1 (glutathione S-transferase, theta 1): susceptibility, ISO PMID:20661602
- Slc6a8 (solute carrier family 6 (neurotransmitter transporter, creatine), member 8): ISO from ClinVar PMID:25741868
- Erbb2 (erb-b2 receptor tyrosine kinase 2): IAGP from MouseDO; IMP PMID:12526770
- Smc3 (structural maintenance of chromosomes 3): ISO from ClinVar PMID:25741868
- Zeb2 (zinc finger E-box binding homeobox 2): ISO from ClinVar; ISO PMID:11279515
- Sox10 (SRY (sex determining region Y)-box 10): IAGP PMID:9560246
- Gfra1 (glial cell line derived neurotrophic factor family receptor alpha 1): IAGP from MouseDO; IMP PMID:17507417; ISO from ClinVar
- Bmi1 (Bmi1 proto-oncogene, polycomb ring finger): ISO from CTD PMID:29429387
- Kif1a (kinesin family member 1A): ISO from ClinVar PMID:25741868
- Abca4 (ATP-binding cassette, sub-family A member 4): ISO from ClinVar PMID:11017087
- Cavin2 (caveolae associated 2): ISO from CTD PMID:25792468
- Aebp2 (AE binding protein 2): IAGP from MouseDO
- Mpo (myeloperoxidase): ISO from ClinVar PMID:15108282
- L1cam (L1 cell adhesion molecule): IMP PMID:21395909; ISO from ClinVar PMID:28492532
- Tgfb2 (transforming growth factor, beta 2): ISO from ClinVar PMID:25741868
- Itgb1 (integrin beta 1 (fibronectin receptor beta)): IAGP from MouseDO
- Mybpc3 (myosin binding protein C, cardiac): ISO from ClinVar PMID:25741868
- Ednrb (endothelin receptor type B): IAGP from MouseDO; ISO from OMIM; ISO from ClinVar PMID:10090908; 6 more | treatment, ISO PMID:9739043
- Kit (Kit proto-oncogene receptor tyrosine kinase): ISO PMID:8831584; ISO PMID:9247236
- Wnt8b (WNT family member 8B): ISO PMID:20972907

Genes annotated directly: ISO from ClinVar (35):
- Ahnak (AHNAK nucleoprotein)
- Chd5 (chromodomain helicase DNA binding protein 5)
- Cluh (clustered mitochondria homolog)
- Cntn5 (contactin 5)
- Csmd3 (CUB and Sushi multiple domains 3)
- Dennd3 (DENN domain containing 3)
- Dppa5a (developmental pluripotency associated 5A)
- Dscam (DS cell adhesion molecule)
- F5 (coagulation factor V)
- Fat3 (FAT atypical cadherin 3)
- Fmn2 (formin 2)
- Man2a2 (mannosidase 2, alpha 2)
- Med15 (mediator complex subunit 15)
- Mgam2-ps (maltase-glucoamylase 2, pseudogene)
- Nav2 (neuron navigator 2)
- Ncln (nicalin)
- Notch4 (notch 4)
- Nrg3 (neuregulin 3)
- Ntf3 (neurotrophin 3)
- Nup98 (nucleoporin 98)
- Oas3 (2'-5' oligoadenylate synthetase 3)
- Pgrmc2 (progesterone receptor membrane component 2)
- Phax (phosphorylated adaptor for RNA export)
- Phox2b (paired-like homeobox 2b)
- Phrf1 (PHD and ring finger domains 1)
- Por (cytochrome p450 oxidoreductase)
- Prokr1 (prokineticin receptor 1)
- Slc22a1 (solute carrier family 22 (organic cation transporter), member 1)
- Snf8 (SNF8, ESCRT-II complex subunit, homolog (S. cerevisiae))
- Sorbs1 (sorbin and SH3 domain containing 1)
- Tbata (thymus, brain and testes associated)
- Tmem165 (transmembrane protein 165)
- Ywhae (tyrosine 3-monooxygenase/tryptophan 5-monooxygenase activation protein, epsilon polypeptide)
- Zfp592 (zinc finger protein 592)
- Zhx2 (zinc fingers and homeoboxes 2)

Further genes annotated to more specific terms (6):
- Mpz (myelin protein zero)
- Kifbp (kinesin family binding protein)
- Ski (ski proto-oncogene)
- Nek9 (NIMA (never in mitosis gene a)-related expressed kinase 9)
- Adnp (activity-dependent neuroprotective protein)
- Rmrp (RNA component of mitochondrial RNAase P)

Disease: Hirschsprung's disease
A megacolon that is characterized by a blockage of the large intestine due to improper muscle movement in the bowel.
Identifier: DOID:10487
Synonyms: aganglionic megacolon; colonic aganglionosis; congenital intestinal aganglionosis; congenital megacolon; Hirschsprung disease; Hirschsprungs disease
Parent terms: is a megacolon; is a Digestive System Abnormalities
Child terms with annotated genes: Goldberg-Shprintzen syndrome (3); Mowat-Wilson syndrome (2); PCWH syndrome (2); cartilage-hair hypoplasia (1); Hirschsprung Disease Ganglioneuroblastoma (1); Hirschsprung Disease, Cardiac Defects, and Autonomic Dysfunction (1); Total Intestinal Aganglionosis (1); Waardenburg Syndrome Type 4 (3)
